Organism: Homo sapiens
Source: miEAA, miRBase Seed family mature

microRNAs (1):
- hsa-miR-3121-3p

microRNA set: AAAUAGA
